Organism: Homo sapiens
Source: Harmonizome dataset DisGeNET Gene-Disease Associations
Set type: disease
Association: gene-disease associations curated from genetic association studies
Measurement: genetic association by data aggregation from genome-wide association and other genetic association studies

Genes (46):
- SALL1 (spalt like transcription factor 1)
- STK11 (serine/threonine kinase 11)
- ARVCF (ARVCF delta catenin family member)
- TBL2 (transducin beta like 2)
- SEC24C (SEC24 homolog C, COPII component)
- LRP5 (LDL receptor related protein 5)
- CCND1 (cyclin D1)
- TSC2 (TSC complex subunit 2)
- MLYCD (malonyl-CoA decarboxylase)
- SETD2 (SET domain containing 2, histone lysine methyltransferase)
- DZIP1L (DAZ interacting zinc finger protein 1 like)
- GP1BB (glycoprotein Ib platelet subunit beta)
- PRKCSH (PRKCSH beta subunit of glucosidase II)
- VHL (von Hippel-Lindau tumor suppressor)
- NOTCH2 (notch receptor 2)
- TSC1 (TSC complex subunit 1)
- TBX1 (T-box transcription factor 1)
- ELN (elastin)
- EPAS1 (endothelial PAS domain protein 1)
- PKHD1 (PKHD1 ciliary IPT domain containing fibrocystin/polyductin)
- COMT (catechol-O-methyltransferase)
- FLNB (filamin B)
- GTF2I (general transcription factor IIi)
- APC2 (APC regulator of Wnt signaling pathway 2)
- PKD1 (polycystin 1, transient receptor potential channel interacting)
- DACT1 (dishevelled binding antagonist of beta catenin 1)
- HNF1B (HNF1 homeobox B)
- RREB1 (ras responsive element binding protein 1)
- RFC2 (replication factor C subunit 2)
- UFD1 (ubiquitin recognition factor in ER associated degradation 1)
- OCRL (OCRL inositol polyphosphate-5-phosphatase)
- PMM2 (phosphomannomutase 2)
- JMJD1C (jumonji domain containing 1C)
- SEC63 (SEC63 protein translocation regulator)
- BMPER (BMP binding endothelial regulator)
- BAZ1B (bromodomain adjacent to zinc finger domain 1B)
- PEX13 (peroxisomal biogenesis factor 13)
- LIMK1 (LIM domain kinase 1)
- GTF2IRD1 (GTF2I repeat domain containing 1)
- INVS (inversin)
- HIRA (histone cell cycle regulator)
- COL4A1 (collagen type IV alpha 1 chain)
- CLIP2 (CAP-Gly domain containing linker protein 2)
- MUC1 (mucin 1, cell surface associated)
- UMOD (uromodulin)
- NSD1 (nuclear receptor binding SET domain protein 1)

Gene list: Multiple Renal Cysts
The presence of many cysts in the kidney. (Human Phenotype Ontology, HP_0005562)
Link: https://www.disgenet.org/browser/0/1/0/C0431718
